Organism: Homo sapiens
Source: TransmiR v3, ChIP-seq

Level 1: binding at a predicted promoter (26):
- hsa-mir-10396b
- hsa-mir-10401
- hsa-mir-1185-1
- hsa-mir-12136
- hsa-mir-1257
- hsa-mir-300
- hsa-mir-3168
- hsa-mir-3194
- hsa-mir-3648-1
- hsa-mir-3681
- hsa-mir-376a-1
- hsa-mir-376a-2
- hsa-mir-376b
- hsa-mir-376c
- hsa-mir-4298
- hsa-mir-4477a
- hsa-mir-4648
- hsa-mir-654
- hsa-mir-661
- hsa-mir-6724-1
- hsa-mir-6724-2
- hsa-mir-6724-3
- hsa-mir-6724-4
- hsa-mir-7847
- hsa-mir-8071-1
- hsa-mir-8089

Level 2: binding at a promoter supported by high-throughput data (1):
hsa-mir-4461

Transcription factor: YBX1 (Y-box binding protein 1)
